# nucleobase catabolic process

Organism: Homo sapiens
Source: Harmonizome dataset GO Biological Process Annotations 2025
Set type: biological process
Association: gene-biological process associations from curated gene annotations
Measurement: association by literature curation

The chemical reactions and pathways resulting in the breakdown of a nucleobase, a nitrogenous base that is a constituent of a nucleic acid. (Gene Ontology, GO_0046113)

Genes (7):
DPYSL4, DPYSL2, DPYS, CRMP1, DPYSL3, DPYSL5, DPYD

Link: http://amigo.geneontology.org/amigo/term/GO:0046113
